Organism: Homo sapiens
Source: Harmonizome dataset Pathway Commons Protein-Protein Interactions
Set type: interacting protein
Association: protein-protein associations from low-throughput or high-throughput protein-protein interaction data
Measurement: association by data aggregation

Genes (618):
AAK1 AAMP ACADM ACAT1 ACOX1 ACTA2 ACTB ACTBL2 ACTN1 AGL AGO1 AGO2 AHCY AHNAK AHSA1 AIFM1 ALB ALDH16A1 ALDH2 ALDH3A2 ALDH9A1 ALDOC ALYREF AMPD1 ANK2
ANKFY1 ANXA1 ANXA2 ANXA4 ANXA7 APOBEC3B ARF1 ARG1 ATG16L1 ATG2A ATG3 ATG4B ATG7 ATP5F1A ATP5F1B ATP5F1C ATP5MG ATP5PO ATP6V1G2 AZGP1 BCKDHA BCL2L2-PABPN1 BMI1 BRIX1 BUB3
C18orf32 C1QBP CAD CALML3 CALML5 CALR CANX CAPZB CARM1 CAT CBR3 CCT2 CCT3 CCT4 CCT6A CCT7 CCT8 CDC5L CDK4 CDSN CFL1 CHTOP CIRBP CKAP4 CKB
CLIC1 CLTC CLTCL1 COXFA4 CPSF6 CRKL CSTA CSTB CTPS1 CTSA CTSD CUL3 CYP2C8 CYP4Z2P DAP3 DAZAP1 DCD DDB1 DDOST DDX1 DDX17 DDX21 DDX24 DDX3X DDX5
DGAT2L7P DHX15 DHX30 DHX36 DHX9 DLAT DLD DLST DNAJA1 DNAJB1 DNAJC10 DOK1 DOK7 DPF2 DSC1 DSC2 DSG1 DSG4 DSP DUT DYNC1LI1 EBNA1BP2 ECH1 EEF1A1 EEF1A2
EEF1B2 EEF1G EEF2 EFTUD2 EIF2AK2 EIF4A1 EIF5A EIF5A2 ELAVL1 ENO1 ENO2 EPDR1 EPPK1 EPRS1 EWSR1 EXOSC3 EXOSC9 EZR F7 FAM91A1 FASN FAU FLCN FLG FLG2
FLNA FLNB FNIP1 FTO FTSJ3 FUS G3BP1 G3BP2 GABARAP GABARAPL1 GABARAPL2 GAPDH GARS1 GART GFAP GM2A GOSR1 GPC6 GPI GRWD1 GSN GSTP1 GTF2I GTF3C3 GTPBP4
GUCY2F GYG1 GYS1 H1-10 H1-2 H2AC4 H2BC13 H2BC21 H4C6 HACD3 HADHA HADHB HNRNPA0 HNRNPA1 HNRNPA2B1 HNRNPA3 HNRNPAB HNRNPC HNRNPD HNRNPDL HNRNPF HNRNPH1 HNRNPH2 HNRNPH3 HNRNPK
HNRNPL HNRNPM HNRNPR HNRNPU HNRNPUL1 HPRT1 HSD17B10 HSD17B4 HSP90AA1 HSP90AA2P HSP90AB1 HSP90B1 HSPA1B HSPA1L HSPA4 HSPA4L HSPA5 HSPA6 HSPA7 HSPA8 HSPA9 HSPB1 HSPD1 HSPE1 HSPH1
HYOU1 IGF2BP1 IGF2BP3 IGHG2 IGHM IGKV1-5 ILF2 ILF3 IMPDH2 IPO5 IRGQ JUP KARS1 KBTBD6 KEAP1 KHSRP KPNA1 KRT1 KRT10 KRT13 KRT14 KRT15 KRT16 KRT17 KRT18
KRT2 KRT24 KRT3 KRT31 KRT33B KRT35 KRT4 KRT5 KRT6A KRT6B KRT6C KRT71 KRT75 KRT76 KRT77 KRT78 KRT8 KRT80 KRT82 KRT85 KRT9 KYAT3 LANCL1 LARP1 LDHA
LETM2 LGALS3BP LGALS7B LGMN LIN7A LMNA LRRC15 LSM2 LUC7L2 LYAR LYZ MAP1B MARS1 MATR3 MCCC2 MCM3 MCM5 MDH2 MIF MOV10 MPP2 MTHFD1 MTPN MYBBP1A MYH9
MYL6 NACA NAP1L1 NAP1L4 NBR1 NCBP1 NCOA7 NEDD4 NEK9 NFKB1 NIF3L1 NIPSNAP1 NIPSNAP2 NME1 NOC3L NOM1 NOP2 NPM1 NSF NSMAF NUCLEOLIN NUDT1 NUDT21 NUP210 NUP214
NUP88 NXF1 P4HB PABPC1 PABPC4 PABPN1 PACS1 PAICS PAIP2 PCBD1 PCBP1 PCBP2 PCMT1 PDCD6 PDIA3 PDIA6 PDXK PEBP1 PFN1 PFN2 PGAM2 PGK1 PHB1 PHB2 PHGDH
PHLPP1 PIP PKM PLEC PLOD1 PLOD3 PLRG1 PLS3 POF1B POLR2A POLR2E PPIA PPP1CC PPP2CA PPP2R1A PPP2R2B PPP3CB PRDX1 PRDX2 PRDX3 PRDX4 PRDX6 PRKCI PRKDC PRMT1
PRMT5 PRPF19 PRPF38B PRPF39 PRPF6 PRPH PRRC2C PSMA6 PSMB1 PSMB2 PSMB5 PSMC3 PSPC1 PTBP1 PUF60 PURA PWP1 PYGL QPCT RAB11FIP5 RAB15 RAB1A RAB33B RAB39A RAB7A
RAE1 RANBP2 RANBP6 RBBP4 RBBP6 RBM14 RBM28 RBM34 RBM39 RBM4B RBMXL2 RCBTB1 RCC2 RCN2 RDX RFC1 RFC2 RFC4 RO60 RPL10 RPL10A RPL10L RPL11 RPL12 RPL13
RPL13A RPL14 RPL15 RPL18 RPL19 RPL21 RPL22 RPL23 RPL23A RPL24 RPL27 RPL28 RPL3 RPL30 RPL31 RPL34 RPL35A RPL36 RPL4 RPL5 RPL6 RPL7 RPL7A RPL8 RPLP0
RPLP1 RPLP2 RPN1 RPS10 RPS11 RPS13 RPS14 RPS15A RPS16 RPS17 RPS18 RPS19 RPS2 RPS20 RPS23 RPS24 RPS25 RPS3 RPS4X RPS5 RPS6 RPS7 RPS8 RPS9 RPTN
RRP1 RSL1D1 RTCB RTRAF RUVBL2 S100A11 S100A16 S100A8 S100A9 SAMHD1 SCFD1 SDHA SDHB SEC22B SEC23A SEC23B SEC24A SEC24B SEC24C SERBP1 SERPINB13 SERPINB2 SERPINB3 SERPINB4 SERPINH1
SF3B3 SF3B4 SFN SFPQ SLC25A3 SLC25A5 SMARCA4 SMARCB1 SMARCC1 SMARCC2 SMC1A SNRNP200 SNRNP27 SNRNP70 SNRPA SNRPB SNRPC SNRPD1 SNRPD2 SNRPD3 SNRPE SNRPF SNRPG SPTAN1 SPTBN1
SQSTM1 SRP14 SRRT SRSF1 SRSF10 SRSF11 SRSF2 SRSF3 SRSF4 SRSF5 SRSF7 SSB SSBP1 SSR4 STBD1 STIP1 STRAP STRBP SUMO1 SUPT16H SUZ12 SYNCRIP TAF15 TAGLN2 TARDBP
TBC1D2B TCP1 TENM3 TEX10 TF TFG TGM1 TGM3 THOC6 TIA1 TIAL1 TIMM50 TMC1 TMED10 TMEM160 TNRC6B TOP1 TRA2A TRAP1 TRIM21 TRIM28 TRIM45 TSLIG3A TSR2 TTBK2
TUBA1C TUBA4A TUBB TUBB1 TUBB4B TUBG1 TUFM TUT4 TXN U2AF1 U2AF2 U2SURP UBA5 UBA52 UBC UBD UCHL5 UNC80 USP1 USP4 VDAC2 VIM VSIG8 VTN WBP2
WDR11 WDR45B WDR48 WDR5 WDR62 WDR77 WIPI1 XRCC5 XRCC6 XRN2 YAE1 YBX1 YBX3 YTHDC2 YWHAB YWHAE YWHAZ ZNF638

Gene list: PKP1
plakophilin 1. This gene encodes a member of the arm-repeat (armadillo) and plakophilin gene families. Plakophilin proteins contain numerous armadillo repeats, localize to cell desmosomes and nuclei, and participate in linking cadherins to intermediate filaments in the cytoskeleton. This protein may be involved in molecular recruitment and stabilization during desmosome formation. Mutations in this gene have been associated with the ectodermal dysplasia/skin fragility syndrome. Two transcript variants encoding different isoforms have been found for this gene. [provided by RefSeq, Jul 2010] (NCBI Entrez Gene Database, 5317)
Link: http://www.ncbi.nlm.nih.gov/gene/5317
